Structure: R4BL
Species: Caenorhabditis elegans
Database: Alliance of Genome Resources curated wild-type expression
Description: Post-embryonic cell of pedigree V6L.pppapapa, male sensory rays, neuron, darkly staining tip, open to outside.
Identifier: WBbt:0004028
Synonyms: V6L.pppapapa
Parent terms: is a post-embryonic cell; is a R4B; part of ray 4 left

Genes expressed here (29):
- arl-13 (ADP-ribosylation factor-like protein 13B): (Nematoda Life Stage, in situ reporter) PMID:15314642
- arl-6 (ADP-ribosylation factor-like protein 6): (Nematoda Life Stage, in situ reporter) PMID:15314642
- atp-2 (ATP synthase subunit beta, mitochondrial): (Nematoda Life Stage, in situ reporter) PMID:15563610
- bbs-1 (BBSome complex member BBS1): (Nematoda Life Stage, in situ reporter) PMID:14520415
- bbs-2 (BBSome complex member bbs-2): (Nematoda Life Stage, in situ reporter) PMID:14520415
- bbs-5 (BBSome complex member bbs-5): (Nematoda Life Stage, in situ reporter) PMID:15137946
- bbs-8 (Tetratricopeptide repeat protein 8): (Nematoda Life Stage, in situ reporter) PMID:14520415
- che-13 (Intraflagellar transport protein che-13): (Nematoda Life Stage, in situ reporter) PMID:12651157
- che-2 (WD_REPEATS_REGION domain-containing protein): (Nematoda Life Stage, in situ reporter) PMID:10518500
- cwp-5 (Coexpressed With Polycystins): (Nematoda Life Stage, in situ reporter) PMID:20223935
- eat-20 (Abnormal pharyngeal pumping eat-20): (Nematoda Life Stage, immunohistochemistry) PMID:10655217
- ida-1 (Receptor-type tyrosine-protein phosphatase-like ida-1): (Nematoda Life Stage, in situ reporter) PMID:11086294
- ins-2 (putative insulin-like peptide beta-type 2): (Nematoda Life Stage, in situ reporter) PMID:11274053
- klp-6 (Kinesin-like protein): (Nematoda Life Stage, in situ reporter) PMID:15753033
- ldb-1 (LIM domain-binding protein 1;LIM interaction domain-containing protein): (Nematoda Life Stage, in situ reporter) PMID:10993673
- lov-1 (Location of vulva defective 1): (Nematoda Life Stage, in situ reporter) PMID:10517638; (Nematoda Life Stage, in situ reporter) PMID:15563610
- mab-20 (Semaphorin-2A): (Nematoda Life Stage, in situ reporter) PMID:10648234
- mab-3 (Protein male abnormal 3): (Nematoda Life Stage, in situ reporter) PMID:11003845
- mec-6 (Mechanosensory abnormality protein 6): (Nematoda Life Stage, in situ reporter) PMID:12478294
- nphp-1 (Nephrocystin-1-like protein): (Nematoda Life Stage, in situ reporter) PMID:15817158
- nphp-4 (uncharacterized protein): (Nematoda Life Stage, in situ reporter) PMID:15817158
- osm-12 (BBSome complex member bbs-7): (Nematoda Life Stage, in situ reporter) PMID:14520415
- osm-5 (Intraflagellar transport protein 88 homolog): (Nematoda Life Stage, in situ reporter) PMID:11290289; (Nematoda Life Stage, immunohistochemistry) PMID:11290289
- osm-9 (Ion transport domain-containing protein): (Nematoda Life Stage, in situ reporter) PMID:18037411
- pkd-2 (Polycystin-2): (Nematoda Life Stage, immunohistochemistry) PMID:11553327; (Nematoda Life Stage, in situ reporter) PMID:15753033; 5 more
- sop-3 (Mediator complex subunit 1;Mediator of RNA polymerase II transcription subunit 1.1): (Nematoda Life Stage, in situ reporter) PMID:11171401
- stam-1 (Signal transducing adapter molecule 1): (Nematoda Life Stage, in situ reporter) PMID:17581863
- sto-3 (Stomatin-3): (Nematoda Life Stage, in situ reporter) PMID:32550466
- unc-130 (Forkhead box protein unc-130): (Nematoda Life Stage, in situ reporter) PMID:11018016
